# APRINDINE

Organism: Homo sapiens
Source: Probes & Drugs

Targets (22):
- HRH1 (histamine receptor H1): biochemical pActivity 5.93; cellular pActivity 5.1
- HTR2A (5-hydroxytryptamine receptor 2A): cellular pActivity 5.54
- HRH3 (histamine receptor H3): biochemical pActivity 4.75
- CHRM1 (cholinergic receptor muscarinic 1): biochemical pActivity 4.84
- KCNH2 (potassium voltage-gated channel subfamily H member 2): biochemical pActivity 6.0
- CALM2 (calmodulin 2): inhibitor
- CALM3 (calmodulin 3): inhibitor
- ADRA2C (adrenoceptor alpha 2C): biochemical pActivity 5.1
- GHSR (growth hormone secretagogue receptor): biochemical pActivity 4.82
- DRD3 (dopamine receptor D3): biochemical pActivity 5.5
- CALM1 (calmodulin 1): inhibitor
- SCN5A (sodium voltage-gated channel alpha subunit 5): inhibitor
- SLC6A4 (solute carrier family 6 member 4): biochemical pActivity 5.48
- SLC6A2 (solute carrier family 6 member 2): biochemical pActivity 5.64
- ADRA1A (adrenoceptor alpha 1A): biochemical pActivity 5.89; cellular pActivity 4.85
- OPRM1 (opioid receptor mu 1): biochemical pActivity 4.72
- OPRK1 (opioid receptor kappa 1): biochemical pActivity 6.1
- MTOR (mechanistic target of rapamycin kinase): cellular pActivity 4.68
- HTT (huntingtin): biochemical pActivity 4.9
- DRD2 (dopamine receptor D2): biochemical pActivity 4.82
- SLC6A3 (solute carrier family 6 member 3): biochemical pActivity 4.94
- HTR2C (5-hydroxytryptamine receptor 2C): biochemical pActivity 5.07
